Phenotype: gene expression variant
Species: Caenorhabditis elegans
Database: WormBase phenotype annotations
Description: Variations in the processes that convert a gene's sequence into a mature gene product or products (proteins or RNA), compared to control.
Identifier: WBPhenotype:0000717
Parent terms: is a biosynthesis variant
Child terms with annotated genes: pattern of gene expression variant (1983); protein expression variant (930); RNA expression variant (453); transgene expression variant (3048); dosage compensation variant (17); drug induced gene expression variant (14); pathogen induced gene expression variant (371); environmental stimuli induced gene expression variant (8); antimicrobial gene expression variant (411); gene expression level variation abnormal (1); gene expression level abnormal (1985)
Further genes annotated only to more specific terms: 3567

Genes whose perturbation gives this phenotype (77):
- gsr-1 (Glutathione reductase, mitochondrial): (allele) WBPaper00049591
- egl-27 (Egg-laying defective protein 27;GATA-type domain-containing protein): (allele) WBPaper00003650
- egl-18 (Putative transcription factor egl-18): (RNAi) WBPaper00042342
- octr-1 (G-protein coupled receptors family 1 profile domain-containing protein): (allele) WBPaper00038304
- dpy-21 (Lysine-specific demethylase 9): (allele) WBPaper00048953
- saeg-2 (Suppressor of activated egl-4 protein 2): (allele) WBPaper00038421
- linc-37 (ncRNA): (RNAi) WBPaper00049772
- nnt-1 (NAD(P) transhydrogenase, mitochondrial): (allele) WBPaper00025185
- pcca-1 (Propionyl-CoA carboxylase alpha chain, mitochondrial): (allele) WBPaper00042204
- zip-2 (Transcription factor zip-2): (RNAi) WBPaper00049772
- let-711 (CCR4-NOT transcription complex subunit let-711): (RNAi) WBPaper00032091
- odr-7 (Nuclear hormone receptor family member odr-7): (allele) WBPaper00004906
- smg-2 (Regulator of nonsense transcripts 1): (RNAi) WBPaper00042561
- dcr-1 (Death-promoting deoxyribonuclease): (RNAi) WBPaper00004923
- lag-1 (Suppressor of hairless protein homolog): (RNAi) WBPaper00031196
- Y18D10A.29 (ncRNA): (RNAi) WBPaper00026924
- ZC247.6 (ncRNA): (allele) WBPaper00004906
- set-4 (Histone-lysine N-methyltransferase Suv4-20): (allele) WBPaper00048953
- prg-1 (Piwi-like protein 1): (allele) WBPaper00031961
- end-3 (GATA-type domain-containing protein): (allele) WBPaper00035964
- ero-1 (Endoplasmic oxidoreductin;Endoplasmic reticulum oxidoreductin-1): (RNAi) WBPaper00046403
- oga-1 (protein O-GlcNAcase): (allele) WBPaper00036090
- atfs-1 (Stress activated transcription factor atfs-1): (allele) WBPaper00041370
- ZC247.2 (DUF4704 domain-containing protein): (allele) WBPaper00004906
- saeg-1 (Suppressor of activated egl-4 protein 1): (allele) WBPaper00038421
- smf-1 (NRAMP-like transporter smf-1): (allele) WBPaper00035485
- spg-7 (AFG3-like protein spg-7): (RNAi) WBPaper00045732
- T02H6.11 (Cytochrome b-c1 complex subunit 7): (RNAi) WBPaper00006533
- lagr-1 (putative ceramide synthase lagr-1): (allele) WBPaper00032243
- daf-2 (Insulin-like receptor subunit beta;Protein kinase domain-containing protein;receptor protein-tyrosine kinase): (allele) WBPaper00035504
- tph-1 (Biopterin-dependent aromatic amino acid hydroxylase family profile domain-containing protein): (allele) WBPaper00046791
- ogt-1 (UDP-N-acetylglucosamine--peptide N-acetylglucosaminyltransferase;protein O-GlcNAc transferase): (allele) WBPaper00036090
- egl-46 (Transcription factor egl-46): (allele) WB:WBVar00089969
- elt-2 (Transcription factor elt-2): (RNAi) WBPaper00041533
- sftb-1 (Splicing factor 3B subunit 1 domain-containing protein): (allele) WBPaper00058725
- lin-35 (Retinoblastoma-like protein homolog lin-35): (allele) WBPaper00050199
- glp-1 (glp-1/Notch intracellular domain): (allele) WBPaper00035429
- metr-1 (putative methionine synthase): (allele) WBPaper00042204
- tam-1 (RING-type domain-containing protein): (allele) WB:WBVar00146377; (allele) WB:WBVar00146380; (allele) WB:WBVar00146381; 5 more
- hlh-6 (Helix-loop-helix protein 6): (allele) WBPaper00032277
- ctbp-1 (C-terminal-binding protein 1): (allele) WBPaper00062453
- hcf-1 (Host cell factor homolog hcf-1): (allele) WBPaper00032232
- cgh-1 (ATP-dependent RNA helicase cgh-1): (RNAi) WBPaper00032091
- tlf-1 (TATA box-binding protein-like 1): (RNAi) WBPaper00004352
- gsk-3 (Glycogen synthase kinase-3): (RNAi) WBPaper00026924
- ZK1290.18 (ncRNA): (allele) WBPaper00046791
- nhr-49 (NR LBD domain-containing protein;Nuclear hormone receptor family member nhr-49): (allele) WBPaper00039781
- elo-5 (Long chain fatty acid elongase 5): (allele) WBPaper00046678; (RNAi) WBPaper00046678
- smgl-1 (Neuroblastoma-amplified sequence): (RNAi) WBPaper00042561
- lin-54 (CRC domain-containing protein;Protein lin-54): (allele) WBPaper00038427
- smf-3 (NRAMP-like transporter smf-3): (allele) WBPaper00035485
- prde-1 (piRNA biogenesis factor prde-1): (allele) WBPaper00045062
- F26E4.14 (ncRNA): (RNAi) WBPaper00006533; (RNAi) WBPaper00045732
- hsf-1 (Heat shock transcription factor hsf-1): (allele) WBPaper00050199
- ZC247.1 (63 kDa sperm flagellar membrane protein): (allele) WBPaper00004906
- hyl-1 (Ceramide synthase hyl-1;TLC domain-containing protein): (allele) WBPaper00032243
- sptf-3 (Specificity protein transcription factor 3): (allele) WBPaper00040151
- 21ur-14885 (ncRNA): (allele) WBPaper00046791
- lbp-5 (Fatty acid-binding protein homolog 5): (allele) WBPaper00039781
- linc-14 (ncRNA): (RNAi) WBPaper00049772
- cox-5B (COX5B-domain-containing protein): (RNAi) WBPaper00006533; (RNAi) WBPaper00045732
- skn-1 (BZIP domain-containing protein;Protein skinhead-1): (allele) WBPaper00035964
- pal-1 (Homeobox protein pal-1): (RNAi) WBPaper00032967
- F46B6.18 (ncRNA): (allele) WBPaper00056744
- sel-1 (S5 DRBM domain-containing protein): (RNAi) WBPaper00046403
- F46B6.16 (ncRNA): (allele) WBPaper00056744
- ndub-7 (NADH dehydrogenase): (RNAi) WBPaper00006533
- let-60 (Ras protein let-60): (allele) WBPaper00051557
- Y39G10AR.11 (TPR_MLP1_2 domain-containing protein): (RNAi) WBPaper00026924
- unc-42 (Homeobox protein unc-42): (allele) WBPaper00056744
- lsy-27 (Zinc finger protein lsy-27): (allele) WBPaper00038390
- cyc-1 (Cytochrome c domain-containing protein): (RNAi) WBPaper00006533
- smgl-2 (ATP-dependent RNA helicase DHX34): (RNAi) WBPaper00042561
- lin-11 (Protein lin-11): (allele) WBPaper00004906
- sptf-1 (Specificity protein transcription factor 1): (allele) WBPaper00066565
- daf-7 (Dauer larva development regulatory growth factor daf-7): (allele) WBPaper00046791
- dnj-11 (DnaJ homolog subfamily C member 2): (allele) WBPaper00031670
